Organism: Homo sapiens
Source: Human Protein Atlas

Genes (128):
- ACSM3 (acyl-CoA synthetase medium chain family member 3)
- ADAMTS16 (ADAM metallopeptidase with thrombospondin type 1 motif 16)
- ADISSP (adipose secreted signaling protein)
- ARMCX1 (armadillo repeat containing X-linked 1)
- ARX (aristaless related homeobox)
- ASH2L (ASH2 like, histone lysine methyltransferase complex subunit)
- ASIP (agouti signaling protein)
- BNC2 (basonuclin zinc finger protein 2)
- BST2 (bone marrow stromal cell antigen 2)
- CACNB3 (calcium voltage-gated channel auxiliary subunit beta 3)
- CBX1 (chromobox 1)
- CCDC174 (coiled-coil domain containing 174)
- CCDC194 (coiled-coil domain containing 194)
- CCDC8 (coiled-coil domain containing 8 subunit of 3M complex)
- CDPF1 (cysteine rich DPF motif domain containing 1)
- CLDN11 (claudin 11)
- COL16A1 (collagen type XVI alpha 1 chain)
- COLEC11 (collectin subfamily member 11)
- CPZ (carboxypeptidase Z)
- CRIPTO (cripto, EGF-CFC family member)
- CRYGD (crystallin gamma D)
- CSDC2 (cold shock domain containing C2)
- CYP20A1 (cytochrome P450 family 20 subfamily A member 1)
- CYP26B1 (cytochrome P450 family 26 subfamily B member 1)
- DDX31 (DEAD-box helicase 31)
- DPF2 (double PHD fingers 2)
- DRC9 (dynein regulatory complex subunit 9)
- ELK1 (ETS transcription factor ELK1)
- ENSG00000255439
- ENSG00000285880
- ENTPD2 (ectonucleoside triphosphate diphosphohydrolase 2)
- ERCC6L2 (ERCC excision repair 6 like 2)
- FOXL2 (forkhead box L2)
- FOXL2NB (FOXL2 neighbor)
- FZD2 (frizzled class receptor 2)
- GATA4 (GATA binding protein 4)
- GLI1 (GLI family zinc finger 1)
- GLI2 (GLI family zinc finger 2)
- GLT8D2 (glycosyltransferase 8 domain containing 2)
- GREB1 (growth regulating estrogen receptor binding 1)
- GRXCR1 (glutaredoxin and cysteine rich domain containing 1)
- GTF2IRD2B (GTF2I repeat domain containing 2B)
- HSF4 (heat shock transcription factor 4)
- IL17RD (interleukin 17 receptor D)
- ING2 (inhibitor of growth family member 2)
- INSL3 (insulin like 3)
- KAT2A (lysine acetyltransferase 2A)
- KLHDC8A (kelch domain containing 8A)
- LAMC3 (laminin subunit gamma 3)
- LCNL1 (lipocalin like 1)
- LGALS3BP (galectin 3 binding protein)
- LHX9 (LIM homeobox 9)
- LPAR4 (lysophosphatidic acid receptor 4)
- LRRC17 (leucine rich repeat containing 17)
- LTBP4 (latent transforming growth factor beta binding protein 4)
- LUC7L3 (LUC7 like 3 pre-mRNA splicing factor)
- MAOB (monoamine oxidase B)
- MATN2 (matrilin 2)
- MCHR1 (melanin concentrating hormone receptor 1)
- MDK (midkine)
- METAP1D (methionyl aminopeptidase type 1D, mitochondrial)
- MMP23B (matrix metallopeptidase 23B)
- MPHOSPH8 (M-phase phosphoprotein 8)
- NAXD (NAD(P)HX dehydratase)
- NBL1 (NBL1, DAN family BMP antagonist)
- NDP (norrin cystine knot growth factor NDP)
- NISCH (nischarin)
- NR2C1 (nuclear receptor subfamily 2 group C member 1)
- NTAQ1 (N-terminal glutamine amidase 1)
- NUDT10 (nudix hydrolase 10)
- NUMBL (NUMB like endocytic adaptor protein)
- OR10K1 (olfactory receptor family 10 subfamily K member 1)
- OSR2 (odd-skipped related transciption factor 2)
- P3H3 (prolyl 3-hydroxylase 3)
- PENK (proenkephalin)
- PINLYP (phospholipase A2 inhibitor and LY6/PLAUR domain containing)
- PKDCC (protein kinase domain containing, cytoplasmic)
- PLK5 (polo like kinase 5 (inactive))
- PNISR (PNN interacting serine and arginine rich protein)
- PPP2CB (protein phosphatase 2 catalytic subunit beta)
- PROK1 (prokineticin 1)
- PRPS2 (phosphoribosyl pyrophosphate synthetase 2)
- PTCH1 (patched 1)
- PTCH2 (patched 2)
- PTGDS (prostaglandin D2 synthase)
- PTMS (parathymosin)
- PWWP3B (PWWP domain containing 3B)
- RAD51B (RAD51 paralog B)
- RBM43 (RNA binding motif protein 43)
- RBP1 (retinol binding protein 1)
- RWDD4 (RWD domain containing 4)
- SCUBE1 (signal peptide, CUB domain and EGF like domain containing 1)
- SERPINE1 (serpin family E member 1)
- SF3A2 (splicing factor 3a subunit 2)
- SFXN2 (sideroflexin 2)
- SIMC1 (SUMO interacting motifs containing 1)
- SIX5 (SIX homeobox 5)
- SLC25A17 (solute carrier family 25 member 17)
- SLF2 (SMC5/6 complex localization factor 2)
- SMARCA1 (SNF2 related chromatin remodeling ATPase 1)
- SMIM41 (small integral membrane protein 41)
- SMO (smoothened, frizzled class receptor)
- SMOC2 (SPARC related modular calcium binding 2)
- SMYD4 (SET and MYND domain containing 4)
- SNAP47 (synaptosome associated protein 47)
- SSPN (sarcospan)
- ST13 (ST13 Hsp70 interacting protein)
- SULT1C4 (sulfotransferase family 1C member 4)
- TCEAL1 (transcription elongation factor A like 1)
- TCEAL2 (transcription elongation factor A like 2)
- TCEAL4 (transcription elongation factor A like 4)
- TCF23 (transcription factor 23)
- TERF1 (telomeric repeat binding factor 1)
- TMEM216 (transmembrane protein 216)
- TMEM9 (transmembrane protein 9)
- TMSB15A (thymosin beta 15A)
- TNMD (tenomodulin)
- TNPO2 (transportin 2)
- TUBG2 (tubulin gamma 2)
- TULP3 (TUB like protein 3)
- UBXN8 (UBX domain protein 8)
- WFIKKN2 (WAP, follistatin/kazal, immunoglobulin, kunitz and netrin domain containing 2)
- ZBTB8A (zinc finger and BTB domain containing 8A)
- ZNF442 (zinc finger protein 442)
- ZNF610 (zinc finger protein 610)
- ZNF765 (zinc finger protein 765)
- ZNF771 (zinc finger protein 771)
- ZSCAN18 (zinc finger and SCAN domain containing 18)

Gene class: Single cell expression cluster 94: Gonadal somatic cells - Mixed function
